# polynucleotide 5'-hydroxyl-kinase activity

Organism: Homo sapiens
Source: Gene Ontology annotations
Aspect: molecular function
Evidence codes: IBA biological aspect of ancestor; IEA electronic annotation; NAS non-traceable author statement

Catalysis of the reaction: NTP + 5'-dephosphopolynucleotide = NDP + 5'-phosphopolynucleotide. The polynucleotide may be DNA or RNA.

Genes annotated directly (2):
- CLP1 (cleavage factor polyribonucleotide kinase subunit 1): enables, IEA; IBA
- NOL9 (nucleolar protein 9): enables, IEA; IBA

Complexes and other annotated entities (1):
- Rixosome RNA degradation complex: enables, NAS PMID:35355014

Further genes annotated to more specific terms (2):
N4BP2 PNKP

Identifier: GO:0051731
Synonyms: 5'-dephosphopolynucleotide kinase activity; 5'-hydroxyl polynucleotide kinase activity; polynucleotide 5'-hydroxy-kinase activity; polynucleotide 5'-hydroxyl kinase (phosphorylating) activity
Parent terms: is a phosphotransferase activity, alcohol group as acceptor; is a nucleobase-containing compound kinase activity
Child terms with annotated genes: ATP-dependent polynucleotide 5'-hydroxyl-kinase activity (4)
